# Cancer stem cell, Undefined, Sarcoma

Organism: Homo sapiens
Source: CellMarker 2.0
Tissue: Undefined
Condition: Sarcoma

Marker genes (4):
- PROM1 (prominin 1): reported as CD133; experiment (PMID 23819111)
- KIT (KIT proto-oncogene, receptor tyrosine kinase): reported as CD117; experiment (PMID 23819111)
- Aldehyde dehydrogenase 1: experiment (PMID 22928012)
- STRO-1: experiment (PMID 23819111)

Papers: Aldehyde dehydrogenase 1, a potential marker for cancer stem cells in human sarcoma. PloS one 2012 (PMID 22928012) | Cancer stem cells in pediatric sarcomas. Frontiers in oncology 2013 (PMID 23819111)
